Organism: Homo sapiens
Source: Enrichr library lncHUB lncRNA Co-Expression
Set type: genes whose expression correlates most with the named gene across public RNA-seq samples
Resource: https://amp.pharm.mssm.edu/lnchub/

Genes (100):
ACAT2, ALKAL2, AMHR2, ASB17, ASB4, ASH2L, ATP2B3, C2CD2, CCN3, CIB4, CIMIP2B, CLRN1, CTNNAL1, CYB5B, CYP11A1, CYP11B1, CYP17A1, CYP21A2, DHCR7, DLK1, EBP, EML6, ERG28, FDPS, FDX1,
FDXR, FLYWCH2, GRAMD1B, GRID2IP, GRPEL1, GSTA3, GSTA4, HMGCR, HMGCS1, HSPD1, HSPE1, HSPE1-MOB4, IDI1, ING2, INHA, IZUMO1, KCNA4, KCNK3, KLHDC8B, LDLR, LONP1, LRRD1, LSS, MAMSTR, MAP3K15,
MC2R, MGARP, MOB4, MSMO1, MVD, MVK, MYBPC3, NCLN, NDN, NFS1, NPTX2, NR5A1, NSMF, PDE2A, PEBP1, PEG3, PLBD2, PLD5, POR, PRIM2, PRKACA, PTS, QPCT, REXO1, RMDN2,
SCARB1, SEMA6B, SERPINA5, SGSH, SHISA8, SHOC1, SIGLEC11, SIRT4, SLC8B1, SMIM10L2A, SMS, SOAT1, SPMIP5, SQLE, SRRM3, STAR, STARD4, SULT2A1, TAFA4, TBX3, TMEM120A, TMEM266, TMEM52, ZNF275, ZNF836

Gene list: LINC02103
